# histone kinase activity

Organism: Macaca mulatta
Source: Gene Ontology annotations
Aspect: molecular function
Evidence codes: IBA biological aspect of ancestor; IEA electronic annotation

Catalysis of the transfer of a phosphate group to a histone.

Genes annotated directly (4):
- BAZ1B (bromodomain adjacent to zinc finger domain 1B): enables, IBA
- CDK1 (cyclin dependent kinase 1): enables, IBA; IEA
- HASPIN (histone H3 associated protein kinase): enables, IEA
- HIPK4 (homeodomain interacting protein kinase 4): enables, IEA

Further genes annotated to more specific terms (18):
ATM ATR AURKB BUB1 CDK9 DCAF1 DYRK1A JAK2 PKN1 PRKAA1 PRKAA2 PRKACA PRKCA PRKCB PRKDC RPS6KA4 RPS6KA5 VRK1

Identifier: GO:0035173
Parent terms: is a protein kinase activity; is a histone modifying activity
Child terms with annotated genes: histone H1 kinase activity (3); histone H2A kinase activity (3); histone H3 kinase activity (10); histone H2B kinase activity (2); histone H2AX kinase activity (5)
